# PMC7369905 F3

Organism: Homo sapiens
Source: Enrichr library PFOCR Pathways 2023
Set type: genes read from a pathway figure of a published paper
Resource: https://pfocr.wikipathways.org/

Genes (24):
- ELOVL7 (ELOVL fatty acid elongase 7)
- SOD1 (superoxide dismutase 1)
- PGD (phosphogluconate dehydrogenase)
- FBP1 (fructose-bisphosphatase 1)
- GCLC (glutamate-cysteine ligase catalytic subunit)
- GLS2 (glutaminase 2)
- TKT (transketolase)
- GCLM (glutamate-cysteine ligase modifier subunit)
- TALDO1 (transaldolase 1)
- SLC1A5 (solute carrier family 1 member 5)
- MTHFD2 (methylenetetrahydrofolate dehydrogenase (NADP+ dependent) 2, methenyltetrahydrofolate cyclohydrolase)
- PKM (pyruvate kinase M1/2)
- PPAT (phosphoribosyl pyrophosphate amidotransferase)
- PCK1 (phosphoenolpyruvate carboxykinase 1)
- FADS1 (fatty acid desaturase 1)
- IDH1 (isocitrate dehydrogenase (NADP(+)) 1)
- CAT (catalase)
- ME1 (malic enzyme 1)
- GPT2 (glutamic--pyruvic transaminase 2)
- PHGDH (phosphoglycerate dehydrogenase)
- GSS (glutathione synthetase)
- SLC7A11 (solute carrier family 7 member 11)
- FTL (ferritin light chain)
- FTL1-PS2

Study: PMC7369905
